TMEFF1 (Homo sapiens): relations recorded in MSigDB transcription factor motif sets

TMEFF1 has its expression controlled by BPTF; E4F1; ESRRA; ETS2; FOXO4; LEF1; MAZ; PPARA [PMID 19710929]; SOX9; SP1; TP53.